CueR/CusR/HprR iModulon
Escherichia coli K-12 MG1655, iModulonDB, dataset precise815

Regulator: CueR or CusR or HprR
Category: Metal Homeostasis
Overlap with the known regulon: precision 73%, recall 89%
Method: independent component analysis of an RNA expression compendium
Expression variance explained: 0.80%

Member genes:
- cueO (b0123): cuprous oxidase/multicopper oxidase with role in copper homeostasis [Secondary metabolites biosynthesis, transport, and catabolism]
- copA (b0484): Cu(+) exporting P-type ATPase [Inorganic ion transport and metabolism]
- cusS (b0570): sensory histidine kinase CusS [Signal transduction mechanisms]
- cusR (b0571): DNA-binding transcriptional activator CusR [Transcription]
- cusC (b0572): copper/silver export system outer membrane channel [Cell wall/membrane/envelope biogenesis]
- cusF (b0573): copper/silver export system periplasmic binding protein [Function unknown]
- cusB (b0574): copper/silver export system membrane fusion protein [Cell wall/membrane/envelope biogenesis]
- cusA (b0575): copper/silver export system RND permease [Inorganic ion transport and metabolism]
- pheP (b0576): phenylalanine:H(+) symporter PheP [Inorganic ion transport and metabolism]
- hprS (b1968): sensory histidine kinase HprS [Signal transduction mechanisms]
- hprR (b1969): DNA-binding transcriptional dual regulator HprR [Transcription]
